Organism: Homo sapiens
Source: Harmonizome dataset Sanger Dependency Map Cancer Cell Line Proteomics
Set type: cell line
Association: gene-cell line associations by differential expression of genes across cell lines
Measurement: protein expression by mass spectrometry

Higher abundance (99):
- POU2F1 (POU class 2 homeobox 1)
- RNASEH2A (ribonuclease H2 subunit A)
- TCF3 (transcription factor 3)
- RBM15B (RNA binding motif protein 15B)
- NOAZFP (nucleolar atypical zinc finger)
- CDV3 (CDV3 homolog)
- HIPK2 (homeodomain interacting protein kinase 2)
- GGA2 (golgi associated, gamma adaptin ear containing, ARF binding protein 2)
- IGHD (immunoglobulin heavy constant delta)
- ACTL6B (actin like 6B)
- HCFC1 (host cell factor C1)
- SUGT1 (SGT1 assembly cochaperone of MIS12 kinetochore complex)
- RNASEH2C (ribonuclease H2 subunit C)
- ZC3H4 (zinc finger CCCH-type containing 4)
- CD2BP2 (CD2 cytoplasmic tail binding protein 2)
- AIP (AHR interacting HSP90 co-chaperone)
- PDCD4 (programmed cell death 4)
- ETS1 (ETS proto-oncogene 1, transcription factor)
- TPD52 (tumor protein D52)
- GLRX (glutaredoxin)
- SUPT7L (SPT7 like, STAGA complex subunit gamma)
- COL1A2 (collagen type I alpha 2 chain)
- GATAD2B (GATA zinc finger domain containing 2B)
- PDAP1 (PDGFA associated protein 1)
- DCK (deoxycytidine kinase)
- BACH2 (BACH transcriptional regulator 2)
- SERBP1 (SERPINE1 mRNA binding protein 1)
- MROH2B (maestro heat like repeat family member 2B)
- ELF1 (E74 like ETS transcription factor 1)
- UBE2I (ubiquitin conjugating enzyme E2 I)
- NGLY1 (N-glycanase 1)
- TCERG1 (transcription elongation regulator 1)
- ZHX2 (zinc fingers and homeoboxes 2)
- GPATCH4 (G-patch domain containing 4 (gene/pseudogene))
- LTV1 (LTV1 ribosome biogenesis factor)
- PRPH (peripherin)
- POP4 (POP4 ribonuclease P/MRP subunit)
- WASF2 (WASP family member 2)
- GPATCH11 (G-patch domain containing 11)
- DBI (diazepam binding inhibitor, acyl-CoA binding protein)
- MATN2 (matrilin 2)
- IDI1 (isopentenyl-diphosphate delta isomerase 1)
- ACTL8 (actin like 8)
- MUC5B (mucin 5B, oligomeric mucus/gel-forming)
- LOC646626
- SSU72 (SSU72 homolog, RNA polymerase II CTD phosphatase)
- NKAP (NFKB activating protein)
- PRKAR2B (protein kinase cAMP-dependent type II regulatory subunit beta)
- NIBAN2 (niban apoptosis regulator 2)
- LUC7L2 (LUC7 like 2, pre-mRNA splicing factor)
- RPLP2 (ribosomal protein lateral stalk subunit P2)
- ZRANB2 (zinc finger RANBP2-type containing 2)
- TBL1XR1 (TBL1X/Y related 1)
- LIG1 (DNA ligase 1)
- IVL (involucrin)
- DNMT1 (DNA methyltransferase 1)
- MRI1 (methylthioribose-1-phosphate isomerase 1)
- RCSD1 (RCSD domain containing 1)
- RPAP3 (RNA polymerase II associated protein 3)
- PI4KA (phosphatidylinositol 4-kinase alpha)
- PLS1 (plastin 1)
- DHFR (dihydrofolate reductase)
- RBBP4 (RB binding protein 4, chromatin remodeling factor)
- DUT (deoxyuridine triphosphatase)
- RUVBL1 (RuvB like AAA ATPase 1)
- MEF2D (myocyte enhancer factor 2D)
- SWAP70 (switching B cell complex subunit SWAP70)
- ANP32E (acidic nuclear phosphoprotein 32 family member E)
- RPIA (ribose 5-phosphate isomerase A)
- SRRM1 (serine and arginine repetitive matrix 1)
- TERF2IP (TERF2 interacting protein)
- DNAJC17 (DnaJ heat shock protein family (Hsp40) member C17)
- PPIL3 (peptidylprolyl isomerase like 3)
- RANGRF (RAN guanine nucleotide release factor)
- SH3BGRL (SH3 domain binding glutamate rich protein like)
- ACADM (acyl-CoA dehydrogenase medium chain)
- FAM107B (family with sequence similarity 107 member B)
- KIAA0040 (KIAA0040)
- USP7 (ubiquitin specific peptidase 7)
- POLR2C (RNA polymerase II subunit C)
- RPS12 (ribosomal protein S12)
- DIS3 (DIS3 exosome endoribonuclease and 3'-5' exoribonuclease)
- NTF3 (neurotrophin 3)
- RBM26 (RNA binding motif protein 26)
- BCL7A (BAF chromatin remodeling complex subunit BCL7A)
- YWHAG (tyrosine 3-monooxygenase/tryptophan 5-monooxygenase activation protein gamma)
- EHD1 (EH domain containing 1)
- MTPN (myotrophin)
- NFYB (nuclear transcription factor Y subunit beta)
- RNF213 (ring finger protein 213)
- CSK (C-terminal Src kinase)
- INTS9 (integrator complex subunit 9)
- PPIH (peptidylprolyl isomerase H)
- ZNF593 (zinc finger protein 593)
- RPRD2 (regulation of nuclear pre-mRNA domain containing 2)
- PPP1R2 (protein phosphatase 1 regulatory inhibitor subunit 2)
- UCHL3 (ubiquitin C-terminal hydrolase L3)
- DNAJC2 (DnaJ heat shock protein family (Hsp40) member C2)
- RNASEH2B (ribonuclease H2 subunit B)

Lower abundance (99):
AASS, ADPGK, AGK, ALB, ARL1, ATP6AP2, CBLB, CCDC167, CCDC47, CFTR, CHMP6, DCAKD, DDOST, DGCR8, DNAJC13, DOCK9, DPAGT1, DPM3, DPYD, ECE1, EMC2, EMC4, ERGIC3, FAM184B, FKBP9,
FREM3, GANAB, HACD3, HACL2, HEXB, ITPR3, KANK1, KCTD5, KDSR, KIF14, KIF20B, KIF23, KRT9, L2HGDH, LAMB1, LAMP1, LAMTOR3, LEMD2, LMNA, LOC101926989, MAGT1, ME1, MESTP1, MFF, MLEC,
MOCS2, MRPL20, MRPL22, NCLN, NDUFA13, NDUFB8, NDUFS2, NDUFS3, NDUFS5, NDUFS7, NDUFS8, NIPSNAP3A, NPC1, NT5C, PAK4, PGRMC1, PHIP, PKN2, PLS3, PLXNB2, PREB, PTPN1, RAB15, RAP2B, RCN1,
RPF2, RPN1, SCNM1, SCRIB, SEL1L, SERPINB9, SOX5, STT3A, STT3B, SUDS3, TMCO1, TMED2, TMEM11, TMEM120A, TMEM205, TMF1, TMX3, TRAM1, TRIOBP, TTI1, UBXN6, UQCR10, WDR26, ZNF217

Set: CA46
Link: https://cellmodelpassports.sanger.ac.uk/passports/SIDM00907
